# PMC2895966__F2

Organism: Homo sapiens
Source: Harmonizome dataset PFOCR Pathway Figure Associations 2023
Set type: pathway

Heat Shock Protein 70 (Hsp70) as an Emerging Drug Target (Pathway Figure Optical Character Recognition, )

Genes (9):
BID CASP3 CASP8 CASP9 DAXX FADD FAS TNF TRAF2

Study: PMC2895966
Link: https://pfocr.wikipathways.org/figures/PMC2895966__F2.html
